GO term: monocarboxylic acid transmembrane transporter activity
Species: Homo sapiens
Database: Gene Ontology annotations
Description: Enables the transfer of monocarboxylic acids from one side of a membrane to the other. A monocarboxylic acid is an organic acid with one COOH group.
Identifier: GO:0008028
Parent terms: is a carboxylic acid transmembrane transporter activity
Child terms with annotated genes: creatine transmembrane transporter activity (5); lactate transmembrane transporter activity (6); mevalonate transmembrane transporter activity (1); uronic acid transmembrane transporter activity (1); biotin transmembrane transporter activity (3); pantothenate transmembrane transporter activity (1); fatty acid transmembrane transporter activity (21); formate transmembrane transporter activity (1); pyruvate transmembrane transporter activity (6); phosphoenolpyruvate transmembrane transporter activity (1); nicotinate transmembrane transporter activity (2); monocarboxylate:sodium symporter activity (5); 5-aminolevulinic acid transmembrane transporter activity (1)
Aspect: molecular function
Evidence codes: IBA biological aspect of ancestor; IDA direct assay; IEA electronic annotation; ISS sequence or structural similarity; TAS traceable author statement

Genes annotated directly (12):
- SLC16A1 (solute carrier family 16 member 1): enables, IDA (has input 5-oxoproline; has target start location external side of plasma membrane; has target end location cytoplasmic side of plasma membrane) PMID:25371203; TAS PMID:8124722; IEA; ISS (has input (S)-lactic acid; has target start location external side of plasma membrane; has target end location cytoplasmic side of plasma membrane; has input (R)-lactic acid; has target start location external side of plasma membrane)
- SLC16A2 (solute carrier family 16 member 2): enables, TAS PMID:9425115
- SLC16A3 (solute carrier family 16 member 3): enables, TAS PMID:9425115; IEA
- SLC16A4 (solute carrier family 16 member 4): enables, TAS PMID:9425115; IBA
- SLC16A5 (solute carrier family 16 member 5): enables, TAS PMID:9425115; IEA; IBA
- SLC16A6 (solute carrier family 16 member 6): enables, TAS PMID:9425115; IBA
- SLC16A7 (solute carrier family 16 member 7): enables, IEA
- SLC16A8 (solute carrier family 16 member 8): enables, IEA; IBA
- SLC5A8 (solute carrier family 5 member 8): enables, TAS
- SLC6A11 (solute carrier family 6 member 11): enables, IDA (has target start location external side of plasma membrane; has target end location cytoplasmic side of plasma membrane; has input guanidinoacetate) PMID:29175673
- SLC6A12 (solute carrier family 6 member 12): enables, IDA (has target start location external side of plasma membrane; has target end location cytoplasmic side of plasma membrane; has input guanidinoacetate) PMID:29175673
- SLC6A13 (solute carrier family 6 member 13): enables, IDA (has target start location external side of plasma membrane; has target end location cytoplasmic side of plasma membrane; has input guanidinoacetate) PMID:29175673

Genes annotated directly: enables, IBA (4):
SLC16A11, SLC16A13, SLC16A14, SLC16A9

Further genes annotated to more specific terms (34):
- A0AAG2SWV4
- ABCD1 (ATP binding cassette subfamily D member 1)
- ABCD2 (ATP binding cassette subfamily D member 2)
- ABCD3 (ATP binding cassette subfamily D member 3)
- ABCD4 (ATP binding cassette subfamily D member 4)
- ABCG2 (ATP binding cassette subfamily G member 2 (JR blood group))
- CD36 (CD36 molecule (CD36 blood group))
- FABP1 (fatty acid binding protein 1)
- FABP2 (fatty acid binding protein 2)
- FABP3 (fatty acid binding protein 3)
- FABP4 (fatty acid binding protein 4)
- FABP5 (fatty acid binding protein 5)
- MFSD2A (MFSD2 lysolipid transporter A, lysophospholipid)
- MPC1 (mitochondrial pyruvate carrier 1)
- MPC1L (mitochondrial pyruvate carrier 1 like)
- MPC2 (mitochondrial pyruvate carrier 2)
- SLC16A12 (solute carrier family 16 member 12)
- SLC17A5 (solute carrier family 17 member 5)
- SLC22A13 (solute carrier family 22 member 13)
- SLC22A9 (solute carrier family 22 member 9)
- SLC25A35 (solute carrier family 25 member 35)
- SLC26A6 (solute carrier family 26 member 6)
- SLC27A1 (solute carrier family 27 member 1)
- SLC27A2 (solute carrier family 27 member 2)
- SLC27A4 (solute carrier family 27 member 4)
- SLC27A5 (solute carrier family 27 member 5)
- SLC27A6 (solute carrier family 27 member 6)
- SLC2A1 (solute carrier family 2 member 1)
- SLC43A3 (solute carrier family 43 member 3)
- SLC5A12 (solute carrier family 5 member 12)
- SLC5A6 (solute carrier family 5 member 6)
- SLC6A8 (solute carrier family 6 member 8)
- TSPO2 (translocator protein 2)
- UCP2 (uncoupling protein 2)
